Organism: Homo sapiens
Source: Harmonizome dataset GO Molecular Function Annotations 2015
Set type: molecular function

Genes (73):
- ASH1L (ASH1 like histone lysine methyltransferase)
- ASH2L (ASH2 like, histone lysine methyltransferase complex subunit)
- CAMKMT (calmodulin-lysine N-methyltransferase)
- CARM1 (coactivator associated arginine methyltransferase 1)
- CXXC1 (CXXC finger protein 1)
- DIMT1 (DIM1 rRNA methyltransferase and ribosome maturation factor)
- DOT1L (DOT1 like histone lysine methyltransferase)
- EEF2KMT (eukaryotic elongation factor 2 lysine methyltransferase)
- EHMT1 (euchromatic histone lysine methyltransferase 1)
- EHMT2 (euchromatic histone lysine methyltransferase 2)
- EZH1 (enhancer of zeste 1 polycomb repressive complex 2 subunit)
- EZH2 (enhancer of zeste 2 polycomb repressive complex 2 subunit)
- FBL (fibrillarin rRNA 2'-O-methyltransferase)
- FBXO11 (F-box protein 11)
- GNMT (glycine N-methyltransferase)
- HEMK1 (HemK methyltransferase 1, mitochondrial release factors N(5)-glutamine)
- HNMT (histamine N-methyltransferase)
- IRF4 (interferon regulatory factor 4)
- KMT2A (lysine methyltransferase 2A)
- KMT2B (lysine methyltransferase 2B)
- KMT2C (lysine methyltransferase 2C)
- KMT2D (lysine methyltransferase 2D)
- KMT2E (lysine methyltransferase 2E (inactive))
- KMT5A (lysine methyltransferase 5A)
- KMT5B (lysine methyltransferase 5B)
- KMT5C (lysine methyltransferase 5C)
- MEN1 (menin 1)
- METTL15 (methyltransferase 15, mitochondrial 12S rRNA N4-cytidine)
- METTL16 (methyltransferase 16, RNA N6-adenosine)
- METTL21A (methyltransferase 21A, HSPA lysine)
- METTL21C (methyltransferase 21C, AARS1 lysine)
- METTL25B (methyltransferase like 25B)
- NNMT (nicotinamide N-methyltransferase)
- NSD1 (nuclear receptor binding SET domain protein 1)
- NSD2 (nuclear receptor binding SET domain protein 2)
- NSD3 (nuclear receptor binding SET domain protein 3)
- PEMT (phosphatidylethanolamine N-methyltransferase)
- PNMT (phenylethanolamine N-methyltransferase)
- PRDM2 (PR/SET domain 2)
- PRDM6 (PR/SET domain 6)
- PRDM7 (PR/SET domain 7)
- PRDM8 (PR/SET domain 8)
- PRDM9 (PR/SET domain 9)
- PRMT1 (protein arginine methyltransferase 1)
- PRMT2 (protein arginine methyltransferase 2)
- PRMT3 (protein arginine methyltransferase 3)
- PRMT5 (protein arginine methyltransferase 5)
- PRMT6 (protein arginine methyltransferase 6)
- PRMT7 (protein arginine methyltransferase 7)
- PRMT8 (protein arginine methyltransferase 8)
- RBBP5 (RB binding protein 5, histone lysine methyltransferase complex subunit)
- RNMT (RNA guanine-7 methyltransferase)
- SETD1A (SET domain containing 1A, histone lysine methyltransferase)
- SETD1B (SET domain containing 1B, histone lysine methyltransferase)
- SETD2 (SET domain containing 2, histone lysine methyltransferase)
- SETD3 (SET domain containing 3, actin N3(tau)-histidine methyltransferase)
- SETD6 (SET domain containing 6, protein lysine methyltransferase)
- SETD7 (SET domain containing 7, histone lysine methyltransferase)
- SETDB1 (SET domain bifurcated histone lysine methyltransferase 1)
- SETDB2 (SET domain bifurcated histone lysine methyltransferase 2)
- SETMAR (SET and mariner transposase domain methyltransferase)
- SMYD1 (SET and MYND domain containing 1)
- SMYD2 (SET and MYND domain containing 2)
- SMYD3 (SET and MYND domain containing 3)
- SUV39H1 (SUV39H1 histone lysine methyltransferase)
- SUV39H2 (SUV39H2 histone lysine methyltransferase)
- TFB1M (transcription factor B1, mitochondrial)
- TFB2M (transcription factor B2, mitochondrial)
- TRMT1 (tRNA methyltransferase 1)
- TRMT1L (tRNA methyltransferase 1L)
- VCPKMT (valosin containing protein lysine methyltransferase)
- WDR5 (WD repeat domain 5)
- WDR82 (WD repeat domain 82)

Gene list: n-methyltransferase activity
Catalysis of the transfer of a methyl group to the nitrogen atom of an acceptor molecule. (Gene Ontology, GO_0008170)
Link: http://amigo.geneontology.org/amigo/term/GO:0008170
